Disease: familial hemiplegic migraine 2
Species: Xenopus tropicalis
Database: Alliance of Genome Resources disease annotations
Description: A familial hemiplegic migraine that has material basis in heterozygous mutation in ATP1A2 on 1q23.2.
Identifier: DOID:0111182
Synonyms: Familial Hemiplegic Migraine, Type 2; FHM2; MHP2
Parent terms: is a familial hemiplegic migraine
Evidence codes: IEA electronic annotation

Associated genes (1):
- atp1a2 (ATPase, Na+/K+ transporting, alpha 2 polypeptide): implicated via orthology, IEA based on ATP1A2 (Hsa), Atp1a2 (Mmu)
